# Sp3

Organism: Mus musculus
Source: miEAA, TransmiR Transcription factors precursor

microRNAs (33):
mmu-mir-6905 mmu-mir-1950 mmu-mir-6988 mmu-mir-7081 mmu-mir-3960 mmu-mir-5623 mmu-mir-12193 mmu-mir-6913 mmu-mir-1198 mmu-mir-2861 mmu-mir-32 mmu-mir-7000 mmu-mir-6971 mmu-mir-6970 mmu-mir-8102 mmu-mir-7017 mmu-mir-6955 mmu-mir-5617 mmu-mir-6979 mmu-mir-12191 mmu-mir-8108 mmu-mir-7038 mmu-mir-6418 mmu-mir-7020 mmu-mir-707
mmu-mir-101c mmu-mir-8111 mmu-mir-7090 mmu-mir-7048 mmu-mir-7672 mmu-mir-7008 mmu-mir-1970b mmu-mir-6236
